Organism: Rattus norvegicus
Source: Gene Ontology annotations
Aspect: biological process
Evidence codes: IBA biological aspect of ancestor; IEA electronic annotation; IMP mutant phenotype; ISO sequence orthology; ISS sequence or structural similarity

Genes annotated directly (6):
- Mir23a (microRNA 23a): involved in, IMP PMID:33403590
- Haus8l2 (HAUS augmin-like complex, subunit 8 like 2): involved in, IEA
- Hspa8 (heat shock protein family A (Hsp70) member 8): involved in, IEA; ISO
- Tmem164 (transmembrane protein 164): involved in, IBA; IEA; ISO
- Acsl4 (acyl-CoA synthetase long-chain family member 4): involved in, ISS; ISO
- Pck2 (phosphoenolpyruvate carboxykinase 2 (mitochondrial)): involved in, IEA; ISO

Genes annotated directly: involved in, ISO (6):
Dhcr7, Hdac3, Kctd10, Lamp2, Prkcb, Smurf2

GO term: positive regulation of ferroptosis
Any process that activates or increases the frequency, rate or extent of ferroptosis.
Identifier: GO:0160020
Parent terms: is a positive regulation of programmed cell death; is a regulation of ferroptosis
Regulates: positively regulates ferroptosis
